# SGC-CLK-1

Organism: Homo sapiens
Source: Probes & Drugs

Targets (7):
- CLK1 (CDC like kinase 1): inhibitor; biochemical pActivity 7.89; cellular pActivity 6.78
- CDK2 (cyclin dependent kinase 2): biochemical pActivity 6.1
- CLK2 (CDC like kinase 2): inhibitor; biochemical pActivity 8.4; cellular pActivity 7.0
- CLK3 (CDC like kinase 3): biochemical pActivity 6.44
- GSK3B (glycogen synthase kinase 3 beta): biochemical pActivity 6.72
- STK16 (serine/threonine kinase 16): biochemical pActivity 6.78
- CLK4 (CDC like kinase 4): inhibitor; biochemical pActivity 7.34; cellular pActivity 7.15
